# Vascular Associated Smooth Muscle cell - Skin

Organism: Homo sapiens
Source: Enrichr library HuBMAP ASCTplusB augmented 2022
Set type: marker genes of a cell type
Resource: https://hubmapconsortium.github.io/ccf-asct-reporter/

Genes (102):
JCAD, COL5A2, PCOLCE, MXRA8, KITLG, PLPP3, CNN1, ACTA2, COL6A2, ENAH, WASF3, TPM1, RAI14, SGCE, TEAD1, PDGFRA, TPST1, ARSJ, COL12A1, LDB2, MYL9, CALD1, COL1A2, ITGA11, MFAP4,
CALHM5, ACOX2, COL4A1, PXDN, ADAMTS2, VSTM4, VEGFC, WWC2, PARVA, GLT8D2, COL6A3, PTPRG, FAM114A1, RND3, ELN, CRIM1, CACNA1C, DDAH1, THY1, GLI2, MRGPRF, AMOTL2, CDC42BPA, NEXN, ACVRL1,
ADGRA2, RAB23, SMARCA1, CXCL12, KIRREL1, MYO1B, DZIP1, TPM2, FERMT2, MASP1, SLIT3, MYLK, TMEM119, ITGA8, FBLN5, FN1, COL8A2, TRAM2, SSC5D, PTGIS, LAMB1, F10, ANTXR1, RASSF8, ALDH1L2,
CLIC4, PDGFRB, IRAG1, TAGLN, FSTL1, LIMS2, FBLN2, LMOD1, SVEP1, GPX8, MPDZ, ADAMTS1, ADAM33, CCN2, LAMC1, LARP6, CAP2, SYNPO2, PODN, MTCL1, OLFML3, KDELR3, FRMD6, CNN3, DSEL,
MSRB3, VCL
